Relations of Homo sapiens PPEF1 in curated interaction databases, through Pathway Commons

PPEF1 interacts with ACSL3 (IntAct/BioGRID) [PMID 28330616]; AHCYL1 (IntAct) [PMID 32814053]; AIFM1 (IntAct/BioGRID) [PMID 28330616]; AKAP8 (IntAct/BioGRID) [PMID 28330616]; ATAD3A (IntAct/BioGRID) [PMID 28330616]; ATP2A2 (IntAct/BioGRID) [PMID 28330616]; BAG2 (IntAct/BioGRID) [PMID 28330616]; CAD (IntAct/BioGRID) [PMID 28330616]; CALM1 (IntAct/BioGRID/HPRD) [PMID 12051765, 27880917]; CALM2 (IntAct/BioGRID/HPRD) [PMID 12051765, 27880917, 28330616]; CALM3 (IntAct/BioGRID/HPRD) [PMID 12051765, 27880917]; CALR (IntAct) [PMID 32814053]; CALU (IntAct/BioGRID) [PMID 28330616]; CCAR2 (IntAct/BioGRID) [PMID 28330616]; CCM2 (BioGRID) [PMID 33961781]; CTPS1 (IntAct/BioGRID) [PMID 28330616]; CTSB (IntAct/BioGRID) [PMID 28330616]; DLST (IntAct) [PMID 32814053]; DNAJA1 (IntAct/BioGRID) [PMID 28330616]; DNAJA3 (IntAct/BioGRID) [PMID 28330616]; DNAJC7 (IntAct/BioGRID) [PMID 28330616]; EFTUD2 (IntAct/BioGRID) [PMID 28330616]; EMD (IntAct/BioGRID) [PMID 28330616]; GLUD1 (IntAct/BioGRID) [PMID 28330616]; HAX1 (IntAct/BioGRID) [PMID 28330616].
PPEF1 interacts with HERC1 (IntAct/BioGRID) [PMID 28330616]; HSPA8 (IntAct/BioGRID) [PMID 28514442]; HSPH1 (IntAct/BioGRID) [PMID 28330616]; ILVBL (IntAct/BioGRID) [PMID 28330616]; IRS4 (IntAct/BioGRID) [PMID 28330616]; LRPPRC (IntAct/BioGRID) [PMID 28330616]; NEK7 (IntAct) [PMID 32814053]; NTPCR (IntAct/BioGRID) [PMID 28330616]; P4HA1 (IntAct/BioGRID) [PMID 28330616]; PHPT1 (BioGRID) [PMID 28675297]; PRKDC (IntAct/BioGRID) [PMID 28330616]; RPL38 (IntAct/BioGRID) [PMID 28330616]; RPN1 (IntAct/BioGRID) [PMID 28330616]; RPN2 (IntAct/BioGRID) [PMID 28330616]; SCO1 (IntAct/BioGRID) [PMID 28330616]; SCO2 (IntAct/BioGRID) [PMID 28330616]; SEC16A (IntAct/BioGRID) [PMID 28330616]; SLC25A13 (IntAct/BioGRID) [PMID 28330616]; SLC25A3 (IntAct/BioGRID) [PMID 28330616]; SSR1 (IntAct/BioGRID) [PMID 28330616]; SSR4 (IntAct/BioGRID) [PMID 28330616]; SYNE1 (IntAct/BioGRID) [PMID 28330616]; SYNE2 (BioGRID) [PMID 28330616]; TIMM50 (IntAct/BioGRID) [PMID 28330616]; TUBB2A (IntAct/BioGRID) [PMID 28330616].
PPEF1 interacts with TUBB2B (IntAct/BioGRID) [PMID 28330616]; TUBB4A (IntAct/BioGRID) [PMID 28330616]; TUBB4B (IntAct/BioGRID) [PMID 28330616]; TUFM (IntAct/BioGRID) [PMID 28330616]; UBR5 (IntAct/BioGRID) [PMID 28330616]; YWHAB (IntAct/BioGRID) [PMID 28330616].